Structure: trachea (part 3 of 4)
Species: Mus musculus
Database: Alliance of Genome Resources curated wild-type expression
Identifier: EMAPA:16853
Parent terms: part of lower respiratory tract
Child terms with annotated genes: trachea mesenchyme (76); trachea epithelium (145); trachea vascular element (3); carina trachea (6); trachea cartilaginous ring (51); trachea smooth muscle (12); trachealis (1); trachea blood vessel (6); trachea connective tissue (44)
Aspect: anatomical structure

Genes expressed here, continued:
- Spcs2 (signal peptidase complex subunit 2 homolog (S. cerevisiae)): (TS22, RNA in situ) PMID:14681479
- Srebf1: (TS22, RNA in situ) PMID:14681479
- Zfp609 (zinc finger protein 609): (TS28, knock-in reporter) PMID:24194600
- Dars1: (TS22, RNA in situ) PMID:14681479
- Rras2: (TS28, RT-PCR) PMID:22535521
- Ikzf5: (TS28, knock-in reporter) PMID:24194600
- Cd38: (TS22, RNA in situ) PMID:14681479
- Ide: (TS22, RNA in situ) PMID:14681479; (TS23, RNA in situ) PMID:21267068
- Asf1a: (TS28, knock-in reporter) PMID:24194600
- Nek11: (TS28, knock-in reporter) PMID:24194600
- Myom1: (TS22, RNA in situ) PMID:14681479
- Gdf10: (TS23, RNA in situ) PMID:21267068
- Smoc2: (TS28, knock-in reporter) PMID:24194600
- Mogs: (TS28, knock-in reporter) PMID:24194600
- Sipa1l1: (TS28, knock-in reporter) PMID:24194600
- Rpn1: (TS22, RNA in situ) PMID:14681479
- Clu: (TS22, RNA in situ) PMID:14681479
- Mapk6: (TS22, RNA in situ) PMID:14681479
- Polr2b: (TS22, RNA in situ) PMID:14681479
- Frk: (TS23, RNA in situ) PMID:21267068
- Cnih1: (TS22, RNA in situ) PMID:14681479
- Farsa: (TS22, RNA in situ) PMID:14681479
- Cyb5d1: (TS28, knock-in reporter) PMID:24194600
- Cdk1: (TS22, RNA in situ) PMID:14681479
- Penk: (TS22, RNA in situ) PMID:14681479; (TS28, knock-in reporter) PMID:24194600
- Myh14: (TS23, RNA in situ) PMID:21267068
- Pfkfb4 (6-phosphofructo-2-kinase/fructose-2,6-biphosphatase 4): (TS28, knock-in reporter) PMID:24194600
- Vegfa: (TS26, RT-PCR) PMID:10706142
- Acly: (TS22, RNA in situ) PMID:14681479
- Rp9: (TS28, knock-in reporter) PMID:24194600
- Asprv1 (aspartic peptidase, retroviral-like 1): (TS28, RT-PCR) PMID:16837463
- Nek6: (TS22, RNA in situ) PMID:14681479
- Col8a1: (TS28, knock-in reporter) PMID:24194600
- Tmem161b: (TS28, knock-in reporter) PMID:24194600
- Mthfr: (TS22, RNA in situ) PMID:14681479
- Stx3: (TS28, knock-in reporter) PMID:24194600
- Tfeb: (TS28, knock-in reporter) PMID:24194600
- Rpa1: (TS28, knock-in reporter) PMID:24194600
- Spag5: (TS22, RNA in situ) PMID:14681479
- Vamp8: (TS28, knock-in reporter) PMID:24194600
- Mcidas: (TS27, immunohistochemistry) PMID:26882546; (TS24, RT-PCR) PMID:26882546
- Meis1: (TS28, knock-in reporter) PMID:24194600; (TS23, RNA in situ) PMID:21267068
- Pla2g4a: (TS22, RNA in situ) PMID:14681479; (TS23, RNA in situ) PMID:21267068
- Ttc6: (TS23, RNA in situ) PMID:21267068
- Sptlc2: (TS22, RNA in situ) PMID:14681479
- Akip1: (TS28, knock-in reporter) PMID:24194600
- Rfk: (TS22, RNA in situ) PMID:14681479
- Gins4 (GINS complex subunit 4): (TS28, knock-in reporter) PMID:24194600
- Foxn4: (TS27, knock-in reporter) PMID:21438071; (TS23, knock-in reporter) PMID:21438071
- Ddx39a: (TS28, knock-in reporter) PMID:24194600
- Lhx6: (TS28, knock-in reporter) PMID:24194600; (TS22, RNA in situ) PMID:14681479
- Ilk (integrin linked kinase): (TS28, knock-in reporter) PMID:24194600
- Ptpn4: (TS28, RT-PCR) PMID:19107198
- Dclk2: (TS22, RNA in situ) PMID:14681479
- Neo1: (TS22, RNA in situ) PMID:14681479
- Gpt: (TS22, RNA in situ) PMID:14681479
- Strn3: (TS28, knock-in reporter) PMID:24194600
- Iigp1b (interferon inducible GTPase 1B): (TS23, RNA in situ) PMID:21267068
- Unc119b: (TS28, knock-in reporter) PMID:24194600
- Pcolce2: (TS23, RNA in situ) PMID:21267068
- Rufy3: (TS28, knock-in reporter) PMID:24194600
- Gpsm1: (TS28, knock-in reporter) PMID:24194600
- Coq2: (TS28, knock-in reporter) PMID:24194600
- Ikzf3: (TS28, knock-in reporter) PMID:24194600
- Hmga2: (TS23, RNA in situ) PMID:21267068; (TS22, RNA in situ) PMID:9824208
- Rnf25: (TS28, knock-in reporter) PMID:24194600
- Shtn1: (TS23, RNA in situ) PMID:21267068
- Isl1: (TS21, immunohistochemistry) PMID:18985716; (TS22, RNA in situ) PMID:14681479
- Afap1l2: (TS28, knock-in reporter) PMID:24194600
- Cttn: (TS28, knock-in reporter) PMID:24194600
- Sprr3: (TS28, knock-in reporter) PMID:24194600
- Otub1: (TS28, knock-in reporter) PMID:24194600
- Ndufa12: (TS22, RNA in situ) PMID:14681479
- Slc5a3: (TS22, RNA in situ) PMID:14681479
- Hikeshi: (TS23, immunohistochemistry) PMID:16157679
- Chaf1b: (TS22, RNA in situ) PMID:12466854; (TS22, RNA in situ) PMID:14681479
- Cdh1: (TS27, immunohistochemistry) PMID:26882546; (TS22, RNA in situ) PMID:14681479; 1 more
- E2f3: (TS22, RNA in situ) PMID:14681479
- Eif4h: (TS28, knock-in reporter) PMID:24194600
- Lum: (TS28, knock-in reporter) PMID:24194600
- Runx1: (TS22, RNA in situ) PMID:14681479; (TS25, RNA in situ) PMID:7647375; 2 more
- Plod1: (TS22, RNA in situ) PMID:14681479; (TS23, RNA in situ) PMID:21267068
- Tacr1: (TS22, RNA in situ) PMID:14681479
- C1qtnf7: (TS28, knock-in reporter) PMID:24194600
- Pold1: (TS22, RNA in situ) PMID:14681479
- Klhdc7a: (TS28, knock-in reporter) PMID:24194600
- Nxn: (TS28, knock-in reporter) PMID:24194600
- Fzd9: (TS23, RNA in situ) PMID:21267068
- Gprc5b (G protein-coupled receptor, family C, group 5, member B): (TS28, RT-PCR) PMID:15677768
- Ext1: (TS22, RNA in situ) PMID:14681479; (TS23, RNA in situ) PMID:21267068
- Zfp184: (TS23, RNA in situ) PMID:21267068
- Adipor2: (TS28, knock-in reporter) PMID:24194600; (TS28, knock-in reporter)
- Adam28 (a disintegrin and metallopeptidase domain 28): (TS23, RT-PCR) PMID:11867223; (TS28, RT-PCR) PMID:11867223; 1 more
- Sox8: (TS23, RNA in situ) PMID:21267068
- Lrp5 (low density lipoprotein receptor-related protein 5): (TS22, RNA in situ) PMID:17953485; (TS22, RNA in situ) PMID:14681479
- Nbr1: (TS28, knock-in reporter) PMID:24194600
- Nisch: (TS28, knock-in reporter) PMID:24194600
- Idh3a: (TS22, RNA in situ) PMID:14681479
- Plcb1 (phospholipase C, beta 1): (TS22, RNA in situ) PMID:14681479
- Papss1: (TS22, RNA in situ) PMID:14681479
- Nusap1: (TS21, immunohistochemistry) PMID:20807801
- Mapkap1: (TS28, knock-in reporter) PMID:24194600
- Hmga1b: (TS23, RNA in situ) PMID:21267068
- Id1: (TS26, RT-PCR) PMID:28827394
- Nop10: (TS28, knock-in reporter) PMID:24194600
- Zfp420: (TS28, knock-in reporter) PMID:24194600
- Lima1: (TS28, knock-in reporter) PMID:24194600
- Pklr: (TS22, RNA in situ) PMID:14681479
- Nos1ap: (TS28, knock-in reporter) PMID:24194600
- Vim: (TS22, RNA in situ) PMID:14681479
- Cbr2: (TS22, RNA in situ) PMID:14681479
- Nfil3: (TS28, knock-in reporter) PMID:24194600
- Mki67: (TS22, RNA in situ) PMID:14681479; (TS21, immunohistochemistry) PMID:28766996; 1 more
- Aire: (TS22, RNA in situ) PMID:12466854
- Pip5k1a: (TS22, RNA in situ) PMID:14681479
- Hsf4: (TS28, knock-in reporter) PMID:24194600
- Synrg: (TS28, knock-in reporter) PMID:24194600
- Chd4 (chromodomain helicase DNA binding protein 4): (TS28, knock-in reporter) PMID:24194600
- Hagh (hydroxyacyl glutathione hydrolase): (TS22, RNA in situ) PMID:14681479
- Rhpn1: (TS28, knock-in reporter) PMID:24194600
- Col9a3: (TS23, RNA in situ) PMID:21267068
- Zbtb32: (TS28, knock-in reporter) PMID:24194600
- Ano1: (TS22, RNA in situ) PMID:14681479
- Snx18: (TS28, knock-in reporter) PMID:24194600
- Ctdspl: (TS28, knock-in reporter) PMID:24194600
- Arhgef12: (TS28, knock-in reporter) PMID:24194600
- Mansc1: (TS22, RNA in situ) PMID:14681479
- Psap: (TS22, RNA in situ) PMID:14681479
- Cdk9: (TS28, knock-in reporter) PMID:24194600
- Entpd3: (TS22, RNA in situ) PMID:14681479
- Akr1b8: (TS28, knock-in reporter) PMID:24194600
- Gpx6: (TS22, RNA in situ) PMID:14681479
- Prkag2: (TS22, RNA in situ) PMID:14681479
- Srcin1: (TS28, knock-in reporter) PMID:24194600
- Anapc13: (TS28, knock-in reporter) PMID:24194600
- Pde8b: (TS22, RNA in situ) PMID:14681479
- Mtf1: (TS28, knock-in reporter) PMID:24194600
- Arhgef15: (TS28, knock-in reporter) PMID:24194600
- Prkab1 (protein kinase, AMP-activated, beta 1 non-catalytic subunit): (TS28, knock-in reporter) PMID:24194600
- Alg10: (TS28, knock-in reporter) PMID:24194600
- Cep170b: (TS23, RNA in situ) PMID:21267068
- Smc2: (TS22, RNA in situ) PMID:14681479
- Tes: (TS23, RNA in situ) PMID:21267068
- Mmp16: (TS28, knock-in reporter); (TS28, knock-in reporter) PMID:24194600
- Coxfa4: (TS22, RNA in situ) PMID:14681479
- Frem2: (TS23, RNA in situ) PMID:21267068
- Btg3: (TS22, RNA in situ) PMID:14681479
- Mirc13: (TS26, knock-in reporter) PMID:22570807
- Trp53: (TS28, knock-in reporter) PMID:24194600; (TS20, RNA in situ) PMID:1821855
- Pisd: (TS22, RNA in situ) PMID:14681479
- Atp5mk: (TS28, knock-in reporter) PMID:24194600
- Fasn: (TS22, RNA in situ) PMID:14681479
- Stk16: (TS28, knock-in reporter) PMID:24194600
- Ric8a: (TS28, knock-in reporter) PMID:24194600
- Ccnt2: (TS28, knock-in reporter) PMID:24194600
- Sat1: (TS22, RNA in situ) PMID:14681479
- Spred2: (TS19, knock-in reporter) PMID:20882678
- Ydjc: (TS28, knock-in reporter) PMID:24194600
- Aldh18a1: (TS22, RNA in situ) PMID:14681479
- Top2a: (TS22, RNA in situ) PMID:14681479
- Pts: (TS28, knock-in reporter) PMID:24194600
- Dnajc16: (TS28, knock-in reporter) PMID:24194600
- Bckdhb: (TS22, RNA in situ) PMID:14681479
- Hddc3: (TS28, knock-in reporter) PMID:24194600
- Dctd: (TS22, RNA in situ) PMID:14681479
- Esrra: (TS28, knock-in reporter); (TS28, knock-in reporter) PMID:24194600
- Impdh2: (TS22, RNA in situ) PMID:14681479
- Lipn: (TS28, knock-in reporter) PMID:24194600
- Usp38 (ubiquitin specific peptidase 38): (TS28, knock-in reporter) PMID:24194600
- Septin7: (TS22, RNA in situ) PMID:14681479
- Slc8a3: (TS28, knock-in reporter) PMID:24194600
- Jam3: (TS28, knock-in reporter) PMID:24194600
- Scgb3a1: (TS28, RNA in situ) PMID:12175512
- Atrip: (TS28, knock-in reporter) PMID:24194600
- E4f1: (TS22, RNA in situ) PMID:14681479
- Tpcn2: (TS28, knock-in reporter) PMID:24194600
- Acsl5: (TS22, RNA in situ) PMID:14681479; (TS23, RNA in situ) PMID:21267068; 1 more
- Bace2: (TS22, RNA in situ) PMID:14681479
- Gpr156: (TS28, knock-in reporter) PMID:24194600
- Mrm3: (TS28, knock-in reporter) PMID:24194600
- Fgfr4: (TS22, RNA in situ) PMID:14681479
- Tiprl: (TS28, knock-in reporter) PMID:24194600
- Ginm1: (TS28, knock-in reporter) PMID:24194600
- Cep126: (TS28, knock-in reporter) PMID:24194600
- Pkhd1: (TS24, RNA in situ) PMID:12191969
- Alg2: (TS28, knock-in reporter) PMID:24194600
- Pawr: (TS28, knock-in reporter) PMID:24194600
- Col9a1: (TS23, RNA in situ) PMID:21267068
- Asb8: (TS28, knock-in reporter) PMID:24194600
- Cdan1: (TS28, knock-in reporter) PMID:24194600
- Crabp1: (TS22, RNA in situ) PMID:14681479; (TS28, knock-in reporter) PMID:24194600
- Adck2: (TS28, knock-in reporter) PMID:24194600
- Dnajc30: (TS28, knock-in reporter) PMID:24194600
- Lamb1: (TS22, immunohistochemistry) PMID:7898049
- Kcnj13: (TS28, knock-in reporter) PMID:24194600
- Gstt1: (TS22, RNA in situ) PMID:14681479
- Nudt5: (TS22, RNA in situ) PMID:14681479; (TS28, knock-in reporter) PMID:24194600
- Adgrf5: (TS28, RT-PCR) PMID:23590306
- Mthfd1: (TS22, RNA in situ) PMID:14681479; (TS28, knock-in reporter) PMID:24194600
- Bclaf1: (TS28, knock-in reporter) PMID:24194600
- Mdm2: (TS26, RNA in situ) PMID:9651526
- Crym: (TS28, knock-in reporter) PMID:24194600
- Pitx3: (TS28, knock-in reporter) PMID:24194600
- Ipo8: (TS28, knock-in reporter) PMID:24194600
- Rab24: (TS28, knock-in reporter) PMID:24194600
- Mcm5: (TS22, RNA in situ) PMID:14681479
- H1f10: (TS28, knock-in reporter) PMID:24194600; (TS21, immunohistochemistry) PMID:28766996
- Scgb1a1: (TS26, immunohistochemistry) PMID:28827394
- Cck: (TS28, knock-in reporter) PMID:24194600
- Fndc7: (TS28, knock-in reporter) PMID:24194600
- Pi4k2a: (TS22, RNA in situ) PMID:14681479
- Polr1a: (TS28, knock-in reporter) PMID:24194600
- Cox15: (TS28, knock-in reporter) PMID:24194600
- Trappc2: (TS28, knock-in reporter) PMID:24194600
- Nkx2-1: (TS21, immunohistochemistry) PMID:18985716; (TS22, RNA in situ) PMID:14681479; 7 more
- Cnbp: (TS28, knock-in reporter) PMID:24194600
- Dstn (destrin): (TS23, RNA in situ) PMID:21267068
- Ppt2: (TS28, knock-in reporter) PMID:24194600
- Ifitm1: (TS28, knock-in reporter) PMID:24194600
- Ddrgk1: (TS28, knock-in reporter) PMID:24194600
- Krit1: (TS28, knock-in reporter) PMID:24194600
- Gstm2: (TS22, RNA in situ) PMID:14681479
- Tomm70a: (TS22, RNA in situ) PMID:14681479
- Muc1: (TS23, immunohistochemistry) PMID:1425334
- Brwd1: (TS22, RNA in situ) PMID:14681479
- Phpt1 (phosphohistidine phosphatase 1): (TS28, knock-in reporter) PMID:24194600
- Rbm22: (TS28, knock-in reporter) PMID:24194600
- Lynx1: (TS22, RNA in situ) PMID:14681479
- Ryk: (TS22, RNA in situ) PMID:14681479
- Kif4: (TS22, RNA in situ) PMID:14681479
- Kctd15: (TS28, knock-in reporter) PMID:24194600
- Efcab14: (TS28, knock-in reporter) PMID:24194600
- Lrp6: (TS23, RNA in situ) PMID:21267068; (TS22, RNA in situ) PMID:14681479
- Smarcd2: (TS28, knock-in reporter) PMID:24194600
- Slc27a6: (TS22, RNA in situ) PMID:14681479
- Rad21: (TS22, RNA in situ) PMID:14681479
- Samd9l: (TS28, knock-in reporter) PMID:24194600
- Il1a: (TS28, knock-in reporter) PMID:24194600
- Rab36: (TS28, knock-in reporter) PMID:24194600
- Ube2j1: (TS28, knock-in reporter) PMID:24194600
- Naxe: (TS28, knock-in reporter) PMID:24194600
- Ednra: (TS28, knock-in reporter) PMID:24194600
- Wnt11: (TS22, RNA in situ) PMID:14681479; (TS28, knock-in reporter) PMID:24194600
- Bbs10 (Bardet-Biedl syndrome 10): (TS28, knock-in reporter) PMID:24194600
- Macir: (TS28, knock-in reporter) PMID:24194600
- Tbc1d8: (TS23, RNA in situ) PMID:21267068
- Eri3: (TS28, knock-in reporter) PMID:24194600
- Dnaaf4: (TS28, knock-in reporter) PMID:24194600
- Pigh: (TS28, knock-in reporter) PMID:24194600
- Akr1b1: (TS22, RNA in situ) PMID:14681479
- Kcna1: (TS28, knock-in reporter) PMID:24194600
- Tcf4: (TS22, RNA in situ) PMID:14681479
- Mrpl47: (TS28, knock-in reporter) PMID:24194600
- Trim3: (TS28, knock-in reporter) PMID:24194600
- Met: (TS23, RNA in situ) PMID:28758209
- Jazf1: (TS28, knock-in reporter) PMID:24194600
- Pip5k1c: (TS28, knock-in reporter) PMID:24194600
- Epn3: (TS28, knock-in reporter) PMID:24194600
- Parp16: (TS28, knock-in reporter) PMID:24194600
- Adcy4: (TS22, RNA in situ) PMID:14681479
- Phtf1 (putative homeodomain transcription factor 1): (TS28, knock-in reporter) PMID:24194600
- Ptma: (TS28, knock-in reporter) PMID:24194600; (TS20, RNA in situ) PMID:8866647
- E2f4: (TS22, RNA in situ) PMID:14681479
- Adgrg1 (adhesion G protein-coupled receptor G1): (TS23, RNA in situ) PMID:21267068
- Thra: (TS28, knock-in reporter) PMID:24194600
- Phf2: (TS22, RNA in situ) PMID:14681479
- Adcy6: (TS28, knock-in reporter) PMID:24194600
- Dusp16: (TS22, RNA in situ) PMID:14681479
- Il1r2 (interleukin 1 receptor, type II): (TS28, knock-in reporter) PMID:24194600
- Grcc10 (gene rich cluster, C10 gene): (TS28, knock-in reporter) PMID:24194600
- Kmt2e: (TS22, RNA in situ) PMID:14681479
- Calca: (TS28, immunohistochemistry) PMID:16142452; (TS27, immunohistochemistry) PMID:16142452
- Ntaq1: (TS28, knock-in reporter) PMID:24194600
- Flot1 (flotillin 1): (TS22, RNA in situ) PMID:14681479
- Fzd1: (TS28, knock-in reporter); (TS22, RNA in situ) PMID:14681479
- Abracl: (TS22, RNA in situ) PMID:14681479
- Tmprss13: (TS28, knock-in reporter)
- Gpx3: (TS28, knock-in reporter) PMID:24194600
- Krt17: (TS28, knock-in reporter) PMID:24194600
- Rexo2: (TS28, knock-in reporter) PMID:24194600
- Rars1: (TS22, RNA in situ) PMID:14681479
- Mgp: (TS25, RNA in situ) PMID:7754814; (TS22, RNA in situ) PMID:7754814; 2 more
- Dlx3: (TS22, RNA in situ) PMID:14681479
- Rasd1: (TS28, knock-in reporter) PMID:24194600
- Mmp9: (TS23, RNA in situ) PMID:8563023
- Myb: (TS28, knock-in reporter) PMID:24194600; (TS22, RNA in situ) PMID:14681479
- Mif4gd: (TS28, knock-in reporter) PMID:24194600
- F2rl1: (TS28, RT-PCR) PMID:20152175; (TS28, knock-in reporter) PMID:24194600
- Lpp (LIM domain containing preferred translocation partner in lipoma): (TS28, knock-in reporter) PMID:24194600
- Rin3 (Ras and Rab interactor 3): (TS28, knock-in reporter) PMID:24194600
- Atg3: (TS28, knock-in reporter) PMID:24194600
- Tlcd5: (TS28, knock-in reporter) PMID:24194600
- Ippk: (TS22, RNA in situ) PMID:14681479; (TS28, knock-in reporter) PMID:24194600
- Clpx: (TS28, knock-in reporter) PMID:24194600
- Chdh: (TS22, RNA in situ) PMID:14681479; (TS28, knock-in reporter) PMID:24194600
- Kifc1: (TS22, RNA in situ) PMID:14681479
- Ppp1ca: (TS28, immunohistochemistry) PMID:15042703; (TS16, immunohistochemistry) PMID:15042703
- Plxnb2: (TS22, RNA in situ) PMID:14681479
- Med11: (TS28, knock-in reporter) PMID:24194600
- Pla2g12a: (TS22, RNA in situ) PMID:14681479
- Hmbs: (TS28, knock-in reporter) PMID:24194600
- Atrn: (TS28, knock-in reporter) PMID:24194600
- Ror1: (TS22, RNA in situ) PMID:14681479
- Arrb2: (TS28, knock-in reporter) PMID:24194600
- Atp5mc3: (TS22, RNA in situ) PMID:14681479
- Ces1c: (TS22, RNA in situ) PMID:14681479
- Krt19: (TS23, RNA in situ) PMID:21267068
- Aldoa: (TS22, RNA in situ) PMID:14681479; (TS28, knock-in reporter) PMID:24194600
- Phc3: (TS28, knock-in reporter) PMID:24194600
- Ap2m1: (TS22, RNA in situ) PMID:14681479
- Map3k2: (TS22, RNA in situ) PMID:14681479
- Pold2: (TS28, knock-in reporter) PMID:24194600
- Nampt: (TS28, knock-in reporter) PMID:24194600; (TS22, RNA in situ) PMID:14681479
- Stxbp2: (TS23, RNA in situ) PMID:21267068
- Galk1: (TS22, RNA in situ) PMID:14681479
- Nr1d1: (TS28, knock-in reporter) PMID:24194600
- Adra2a: (TS28, knock-in reporter) PMID:24194600
- Cpd: (TS22, RNA in situ) PMID:14681479
- Retsat: (TS28, knock-in reporter) PMID:24194600
- Cfap410: (TS22, RNA in situ) PMID:14681479; (TS22, RNA in situ) PMID:12466854
- mt-Co3: (TS22, RNA in situ) PMID:14681479
- Aqp3: (TS28, knock-in reporter) PMID:24194600
- Nedd9: (TS23, RNA in situ) PMID:21267068
- Pes1: (TS28, knock-in reporter) PMID:24194600
- Ppp1r9b: (TS28, knock-in reporter) PMID:24194600
- Hspbap1: (TS28, knock-in reporter) PMID:24194600
- Pafah1b1: (TS22, RNA in situ) PMID:14681479
- P2rx4: (TS28, knock-in reporter) PMID:24194600
- Pfdn6: (TS28, knock-in reporter) PMID:24194600
- Alg11: (TS28, knock-in reporter) PMID:24194600
- Popdc3: (TS28, knock-in reporter) PMID:24194600
- Trp53inp1: (TS22, RNA in situ) PMID:14681479
- Pfkfb2 (6-phosphofructo-2-kinase/fructose-2,6-biphosphatase 2): (TS22, RNA in situ) PMID:14681479
- Cul4a: (TS28, knock-in reporter) PMID:24194600
- Rft1: (TS28, knock-in reporter) PMID:24194600
- Fzd5: (TS28, knock-in reporter) PMID:24194600
- Cmpk1: (TS22, RNA in situ) PMID:14681479
- Sgk3: (TS22, RNA in situ) PMID:14681479
- Map3k5: (TS22, RNA in situ) PMID:14681479
- Lfng: (TS21, RNA in situ) PMID:11044610
- Cdkn1c: (TS22, RNA in situ) PMID:14681479
- Mdp1: (TS28, knock-in reporter) PMID:24194600
- Kitl: (TS23, RNA in situ) PMID:21267068; (TS22, RNA in situ) PMID:14681479
- Bpgm: (TS22, RNA in situ) PMID:14681479
- Snx15: (TS28, knock-in reporter) PMID:24194600
- Iqub: (TS28, knock-in reporter) PMID:24194600
- Sorbs1: (TS23, RNA in situ) PMID:21267068
- Shisa4: (TS28, knock-in reporter) PMID:24194600
- Acsm2 (acyl-CoA synthetase medium-chain family member 2): (TS28, knock-in reporter) PMID:24194600
- Slc39a7: (TS28, knock-in reporter) PMID:24194600
- Pycr2: (TS22, RNA in situ) PMID:14681479
- Aqp11: (TS28, knock-in reporter) PMID:24194600
- Hacl1: (TS28, knock-in reporter) PMID:24194600
- Xpnpep3: (TS28, knock-in reporter) PMID:24194600
- Ntm: (TS22, RNA in situ) PMID:14681479
- Klf5: (TS25, RNA in situ) PMID:10767086
- Med28: (TS28, knock-in reporter) PMID:24194600
- Fjx1: (TS28, knock-in reporter) PMID:24194600
- Tango2 (transport and golgi organization 2): (TS21, RNA in situ) PMID:8268909
- Ankfy1: (TS28, knock-in reporter) PMID:24194600
- Lamb3: (TS22, immunohistochemistry) PMID:7898049
- Bach1: (TS28, knock-in reporter) PMID:24194600
- Rapgef1: (TS28, knock-in reporter) PMID:24194600
- Psmc3: (TS22, RNA in situ) PMID:14681479
- Gnpda2: (TS28, knock-in reporter) PMID:24194600
- Gabarapl2: (TS28, knock-in reporter) PMID:24194600
- Ugdh (UDP-glucose dehydrogenase): (TS22, RNA in situ) PMID:14681479
- Ddo: (TS22, RNA in situ) PMID:14681479
- Pdlim7: (TS26, knock-in reporter) PMID:24278323
- Gpi1 (glucose-6-phosphate isomerase 1): (TS22, RNA in situ) PMID:14681479
- Mgat2: (TS22, RNA in situ) PMID:14681479
- Mtap: (TS22, RNA in situ) PMID:14681479
- 2210408I21Rik: (TS28, knock-in reporter) PMID:24194600
- Tyw1 (tRNA-yW synthesizing protein 1 homolog (S. cerevisiae)): (TS28, knock-in reporter) PMID:24194600
- Atn1: (TS28, knock-in reporter) PMID:24194600
- Mbd6: (TS28, knock-in reporter) PMID:24194600
- Nr3c1 (nuclear receptor subfamily 3, group C, member 1): (TS28, RT-PCR) PMID:30698747
- Krt18: (TS23, RNA in situ) PMID:21267068
- Ccser1: (TS23, RNA in situ) PMID:21267068
- Fastkd2: (TS28, knock-in reporter) PMID:24194600
- Copg1: (TS22, RNA in situ) PMID:14681479
- Igf2: (TS22, RNA in situ) PMID:14681479
- Pde4dip: (TS22, RNA in situ) PMID:14681479; (TS28, knock-in reporter) PMID:24194600
- Antkmt: (TS28, knock-in reporter) PMID:24194600
- Trpv1: (TS28, immunohistochemistry) PMID:16142452; (TS27, immunohistochemistry) PMID:16142452
- Ntn4: (TS28, knock-in reporter) PMID:24194600
- Axl: (TS28, knock-in reporter)
- Ogn: (TS28, knock-in reporter) PMID:24194600
- Dnaja4: (TS28, knock-in reporter) PMID:24194600
- Cyb5r3: (TS28, knock-in reporter) PMID:24194600
- Tox: (TS28, knock-in reporter) PMID:24194600
- Fdps: (TS22, RNA in situ) PMID:14681479
- Enkur: (TS28, western) PMID:29257953; (TS28, RT-PCR) PMID:29257953
- Btg2: (TS28, knock-in reporter) PMID:24194600
- Ptpru: (TS22, RNA in situ) PMID:14681479; (TS28, knock-in reporter) PMID:24194600
- Pdpn (podoplanin): (TS28, knock-in reporter) PMID:24194600
- Adar: (TS28, knock-in reporter) PMID:24194600; (TS22, RNA in situ) PMID:14681479
- Fgfr2: (TS22, RNA in situ) PMID:7655084; (TS22, RNA in situ) PMID:14681479
- Ctdspl2: (TS28, knock-in reporter) PMID:24194600
- Zfp961: (TS28, knock-in reporter) PMID:24194600
- Hemgn: (TS28, knock-in reporter) PMID:24194600
- Actg1: (TS28, knock-in reporter) PMID:24194600
- mt-Atp6: (TS22, RNA in situ) PMID:14681479
- Gas5 (growth arrest specific 5): (TS22, RNA in situ) PMID:14681479
- Eya2: (TS22, knock-in reporter) PMID:33715274; (TS23, knock-in reporter) PMID:33715274
- Pnp: (TS22, RNA in situ) PMID:14681479
- Arnt2: (TS21, RNA in situ) PMID:12502753; (TS25, RNA in situ) PMID:12502753; 1 more
- Lrrc49: (TS28, knock-in reporter) PMID:24194600
- Perp: (TS23, RNA in situ) PMID:21267068
- Eno1: (TS22, RNA in situ) PMID:14681479
- Pds5a: (TS22, RNA in situ) PMID:14681479
- Ccdc92: (TS28, knock-in reporter) PMID:24194600
- Odad3: (TS28, RT-PCR) PMID:25192045
- Nfix: (TS22, RNA in situ) PMID:14681479
- Sem1: (TS22, RNA in situ) PMID:14681479
- Fzd2: (TS22, RNA in situ) PMID:14681479; (TS22, RNA in situ) PMID:17953485; 4 more
- Rora: (TS22, RNA in situ) PMID:14681479; (TS22, RNA in situ) PMID:17953485
- Gosr2: (TS28, knock-in reporter) PMID:24194600
- Caskin2: (TS28, knock-in reporter) PMID:24194600
- Frmd5 (FERM domain containing 5): (TS23, RNA in situ) PMID:21267068
- Kremen1: (TS22, RNA in situ) PMID:14681479
- Rab40c: (TS28, knock-in reporter) PMID:24194600
- Zfp830: (TS28, knock-in reporter) PMID:24194600
- Slc19a1: (TS22, RNA in situ) PMID:14681479
- Pdgfra: (TS20, immunohistochemistry) PMID:9199674; (TS28, RT-PCR) PMID:30654933; 1 more
- Rcc2: (TS23, RNA in situ) PMID:21267068; (TS28, knock-in reporter) PMID:24194600
- Srd5a3 (steroid 5 alpha-reductase 3): (TS28, knock-in reporter) PMID:24194600
- Bhlhe40 (basic helix-loop-helix family, member e40): (TS28, knock-in reporter) PMID:24194600
- Tnk1: (TS28, knock-in reporter) PMID:24194600
- Tcf21: (TS19, RNA in situ) PMID:9545521
- Haus6: (TS22, RNA in situ) PMID:14681479
- Rxfp4: (TS28, knock-in reporter) PMID:24194600
- Fam20c: (TS28, knock-in reporter) PMID:24194600
- Tmem97: (TS28, knock-in reporter) PMID:24194600
- Setd5: (TS22, RNA in situ) PMID:14681479
- Trim25: (TS22, RNA in situ) PMID:14681479
- Sun2: (TS28, knock-in reporter) PMID:24194600
- Il6st: (TS28, knock-in reporter) PMID:24194600
- Mlx: (TS28, knock-in reporter) PMID:24194600
- Cpt1c: (TS28, knock-in reporter) PMID:24194600
- Cers5: (TS28, knock-in reporter) PMID:24194600
- Prpf40a: (TS22, RNA in situ) PMID:14681479
- Lamc1: (TS22, RNA in situ) PMID:14681479
- Slc45a3: (TS28, knock-in reporter) PMID:24194600
- Hprt1 (hypoxanthine phosphoribosyltransferase 1): (TS22, RNA in situ) PMID:14681479
- Xpo1: (TS22, RNA in situ) PMID:14681479
- Nt5c (5',3'-nucleotidase, cytosolic): (TS28, knock-in reporter) PMID:24194600
- Plxnb1: (TS22, RNA in situ) PMID:14681479
- Shh: (TS17, RNA in situ) PMID:7720571; (TS19, RNA in situ) PMID:8674409; 6 more
- Comp: (TS28, RT-PCR) PMID:11052496
- Foxa1: (TS28, immunohistochemistry) PMID:15567715; (TS22, RNA in situ) PMID:8187630; 2 more
- Acvr1b: (TS28, knock-in reporter) PMID:24194600
- Kif5b: (TS22, RNA in situ) PMID:14681479
- Polr2l: (TS22, RNA in situ) PMID:14681479
- Gart: (TS22, RNA in situ) PMID:14681479
- Prmt2 (protein arginine N-methyltransferase 2): (TS22, RNA in situ) PMID:14681479
- Entpd4 (ectonucleoside triphosphate diphosphohydrolase 4): (TS22, RNA in situ) PMID:14681479
- Plcb3: (TS22, RNA in situ) PMID:14681479
- Mtch2: (TS28, knock-in reporter) PMID:24194600
- Foxa2: (TS22, RNA in situ) PMID:14681479; (TS20, RNA in situ) PMID:8187630; 2 more
- Abitram: (TS28, knock-in reporter) PMID:24194600
- Cmtm8: (TS23, RNA in situ) PMID:21267068
- Col6a2 (collagen, type VI, alpha 2): (TS28, knock-in reporter) PMID:24194600; (TS22, immunohistochemistry) PMID:8806434
- Atoh8: (TS22, knock-in reporter) PMID:25578518
- Axin2 (axin 2): (TS21, knock-in reporter) PMID:29428562; (TS28, knock-in reporter) PMID:24194600
- Slc1a5: (TS23, RNA in situ) PMID:21267068; (TS22, RNA in situ) PMID:14681479
- Ddx3x: (TS22, RNA in situ) PMID:14681479
- Tmpo: (TS22, RNA in situ) PMID:14681479
- Gmps: (TS22, RNA in situ) PMID:14681479
- Pdk1 (pyruvate dehydrogenase kinase, isoenzyme 1): (TS22, RNA in situ) PMID:14681479; (TS28, knock-in reporter) PMID:24194600
- Igfl3: (TS28, knock-in reporter) PMID:24194600
- Cfap68 (cilia and flagella associated protein 68): (TS28, knock-in reporter) PMID:24194600
- Ppl: (TS28, knock-in reporter) PMID:24194600
- Gramd1c: (TS28, knock-in reporter) PMID:24194600
- D1Pas1: (TS28, knock-in reporter) PMID:24194600
- Inava: (TS23, RNA in situ) PMID:21267068
- Crlf1: (TS23, RNA in situ) PMID:21267068
- Cnot1: (TS22, RNA in situ) PMID:14681479
- Mpzl1: (TS28, knock-in reporter) PMID:24194600
- Mthfd1l: (TS22, RNA in situ) PMID:14681479
- Lrrn3: (TS23, RNA in situ) PMID:21267068
- Slc1a3: (TS28, knock-in reporter) PMID:24194600
- Rilpl2: (TS28, knock-in reporter) PMID:24194600
- Sim2 (single-minded family bHLH transcription factor 2): (TS24, RNA in situ) PMID:8812055; (TS22, RNA in situ) PMID:12466854; 1 more
- Chlsn: (TS28, knock-in reporter) PMID:24194600
- Tex2: (TS28, knock-in reporter) PMID:24194600
- Irx2: (TS17, RNA in situ) PMID:11520674; (TS22, RNA in situ) PMID:14681479
- Hmox2: (TS22, RNA in situ) PMID:14681479
- Reg3g: (TS26, RNA in situ) PMID:21681751; (TS28, RNA in situ) PMID:21681751; 2 more
- Gabrp: (TS28, knock-in reporter)
- Ubr2 (ubiquitin protein ligase E3 component n-recognin 2): (TS28, knock-in reporter) PMID:24194600
- Zfp689: (TS28, knock-in reporter) PMID:24194600
- Klf14: (TS28, knock-in reporter) PMID:24194600
- Pcbp3: (TS22, RNA in situ) PMID:14681479
- Ciz1: (TS28, RT-PCR) PMID:22366453
- Mfsd8: (TS28, knock-in reporter) PMID:24194600
- Ncald: (TS28, knock-in reporter) PMID:24194600
- Bcl2l12: (TS28, knock-in reporter) PMID:24194600
- Acaa2: (TS22, RNA in situ) PMID:14681479
- Hapln1: (TS28, knock-in reporter) PMID:24194600
- Fam120b: (TS28, knock-in reporter) PMID:24194600
- Spint1: (TS28, RT-PCR) PMID:20152175
- Dnajc28: (TS28, knock-in reporter) PMID:24194600
- Nr2c2: (TS28, knock-in reporter) PMID:24194600
- Ets1: (TS22, RNA in situ) PMID:14681479
- Rexo4: (TS28, knock-in reporter) PMID:24194600
- Vopp1: (TS28, knock-in reporter) PMID:24194600
- Psmg1: (TS28, knock-in reporter) PMID:24194600
- Msln (mesothelin): (TS23, RNA in situ) PMID:21267068
- Wnt7b: (TS23, RNA in situ) PMID:21267068; (TS19, RNA in situ) PMID:18364260; 2 more
- Pcdha: (TS22, RNA in situ) PMID:14681479
- Cdh13: (TS22, RNA in situ) PMID:17953485; (TS22, RNA in situ) PMID:14681479
- Adamts5: (TS28, knock-in reporter)
- Fmc1: (TS28, knock-in reporter) PMID:24194600
